Phenotype: pathogen infection clearance rate increased
Species: Caenorhabditis elegans
Database: WormBase phenotype annotations
Description: Infected animals exhibit an increased rate of clearance of pathogen infection compared to controls.
Identifier: WBPhenotype:0002506
Parent terms: is a pathogen infection clearance variant

Genes whose perturbation gives this phenotype (3):
- 21ur-14885 (ncRNA): (allele) WBPaper00044624
- tph-1 (Biopterin-dependent aromatic amino acid hydroxylase family profile domain-containing protein): (allele) WBPaper00044624
- ZK1290.18 (ncRNA): (allele) WBPaper00044624
